# negative regulation of innate immune response (GO:0045824)

Organism: Drosophila melanogaster
Source: FlyEnrichr library GO Biological Process GeneRIF
Set type: genes linked to the term through PubMed papers that mention both

Genes (14):
CrebA, Doa, Fur1, GILT1, GILT2, GILT3, Myd88, nub, PGRP-LA, PGRP-LF, Rel, Tak1, Tep4, zfh1
